Organism: Saccharomyces cerevisiae S288C
Source: Saccharomyces Genome Database phenotype annotations

Genes whose perturbation gives this phenotype (2):
- HXT1 (hexose transporter HXT1): null, classical genetics PMID:2046678
- SNF3 (glucose sensor): null, classical genetics PMID:2046678

Phenotype: small molecule transport: decreased (mannose)
Parent terms: is a small molecule transport: decreased
